Organism: Homo sapiens
Source: Harmonizome dataset TargetScan Predicted Nonconserved microRNA Targets
Set type: microRNA
Association: target gene-microRNA associations predicted using nonconserved miRNA seed sequences
Measurement: association by computational motif search

Genes (130):
- ZBP1 (Z-DNA binding protein 1)
- PRR23A (proline rich 23A)
- SIGLEC14 (sialic acid binding Ig like lectin 14)
- VIRMA (vir like m6A methyltransferase associated)
- PARS2 (prolyl-tRNA synthetase 2, mitochondrial)
- ESR2 (estrogen receptor 2)
- ARG2 (arginase 2)
- CYP4F2 (cytochrome P450 family 4 subfamily F member 2)
- ZCCHC9 (zinc finger CCHC-type containing 9)
- ABT1 (activator of basal transcription 1)
- ATG10 (autophagy related 10)
- PLPP5 (phospholipid phosphatase 5)
- TNFSF10 (TNF superfamily member 10)
- ZNF10 (zinc finger protein 10)
- C18ORF21
- IL22RA1 (interleukin 22 receptor subunit alpha 1)
- ZNF215 (zinc finger protein 215)
- PUS7L (pseudouridine synthase 7 like)
- POLQ (DNA polymerase theta)
- FMO4 (flavin containing dimethylaniline monoxygenase 4)
- ZNF343 (zinc finger protein 343)
- ZNF792 (zinc finger protein 792)
- RBM19 (RNA binding motif protein 19)
- TSEN34 (tRNA splicing endonuclease subunit 34)
- ZNF763 (zinc finger protein 763)
- SIGLEC5 (sialic acid binding Ig like lectin 5)
- RPL36A (ribosomal protein L36a)
- POM121L12 (POM121 transmembrane nucleoporin like 12)
- CRTAM (cytotoxic and regulatory T cell molecule)
- MUC4 (mucin 4, cell surface associated)
- ST7L (suppression of tumorigenicity 7 like)
- PLA2G2F (phospholipase A2 group IIF)
- RMI2 (RecQ mediated genome instability 2)
- DOK3 (docking protein 3)
- TMEM144 (transmembrane protein 144)
- STAG3 (STAG3 cohesin complex component)
- BTN2A1 (butyrophilin subfamily 2 member A1)
- FAM20A (FAM20A golgi associated secretory pathway pseudokinase)
- LHCGR (luteinizing hormone/choriogonadotropin receptor)
- DDTL (D-dopachrome tautomerase like)
- RFT1 (RFT1 glycolipid translocator homolog)
- MRM1 (mitochondrial rRNA methyltransferase 1)
- CTPS2 (CTP synthase 2)
- IFT80 (intraflagellar transport 80)
- SSX4B (SSX family member 4B)
- AMACR (alpha-methylacyl-CoA racemase)
- SSX5 (SSX family member 5)
- SSX4 (SSX family member 4)
- STARD4 (StAR related lipid transfer domain containing 4)
- SDR42E1 (short chain dehydrogenase/reductase family 42E, member 1)
- SSX7 (SSX family member 7)
- FNDC9 (fibronectin type III domain containing 9)
- RGPD8 (RANBP2 like and GRIP domain containing 8)
- RGPD6 (RANBP2 like and GRIP domain containing 6)
- PARP16 (poly(ADP-ribose) polymerase family member 16)
- CD80 (CD80 molecule)
- AGXT2 (alanine--glyoxylate aminotransferase 2)
- SLC25A40 (solute carrier family 25 member 40)
- VPS33A (VPS33A core subunit of CORVET and HOPS complexes)
- PKD1L2 (polycystin 1 like 2 (gene/pseudogene))
- SPRYD7 (SPRY domain containing 7)
- ROBO4 (roundabout guidance receptor 4)
- RGPD5 (RANBP2 like and GRIP domain containing 5)
- MC2R (melanocortin 2 receptor)
- ZNF587 (zinc finger protein 587)
- MMS22L (MMS22 like, DNA repair protein)
- DIP2A (DIP2 acetate--CoA ligase A)
- H2BC18 (H2B clustered histone 18)
- TRMT10A (tRNA methyltransferase 10A)
- GPIHBP1 (glycosylphosphatidylinositol anchored high density lipoprotein binding protein 1)
- UGT3A1 (UDP glycosyltransferase family 3 member A1)
- TEPSIN (TEPSIN adaptor related protein complex 4 accessory protein)
- ODF2L (outer dense fiber of sperm tails 2 like)
- RPL34 (ribosomal protein L34)
- TMEM132E-DT (TMEM132E divergent transcript)
- KIF27 (kinesin family member 27)
- FBXW4 (F-box and WD repeat domain containing 4)
- ZNF268 (zinc finger protein 268)
- XG (Xg glycoprotein (Xg blood group))
- ZC3HAV1 (zinc finger CCCH-type containing, antiviral 1)
- KRT5 (keratin 5)
- C3orf38 (chromosome 3 open reading frame 38)
- DYNC2LI1 (dynein cytoplasmic 2 light intermediate chain 1)
- PLCXD1 (phosphatidylinositol specific phospholipase C X domain containing 1)
- PABIR3 (PABIR family member 3)
- BLOC1S1 (biogenesis of lysosomal organelles complex 1 subunit 1)
- CCL16 (C-C motif chemokine ligand 16)
- PRIM2 (DNA primase subunit 2)
- ZNF417 (zinc finger protein 417)
- STARD9 (StAR related lipid transfer domain containing 9)
- TEKT4P2 (tektin 4 pseudogene 2)
- AGBL1 (AGBL carboxypeptidase 1)
- CDIN1 (CDAN1 interacting nuclease 1)
- NUGGC (nuclear GTPase, germinal center associated)
- NOTCH2NLA (notch 2 N-terminal like A)
- ZNF577 (zinc finger protein 577)
- NAT14 (N-acetyltransferase 14 (putative))
- NUDT15 (nudix hydrolase 15)
- TMEM167A (transmembrane protein 167A)
- SMARCAD1 (SNF2 related chromatin remodeling ATPase with DExD box 1)
- H6PD (hexose-6-phosphate dehydrogenase/glucose 1-dehydrogenase)
- ABHD14B (abhydrolase domain containing 14B)
- MAN2A2 (mannosidase alpha class 2A member 2)
- ACTMAP (actin maturation protease)
- WDR73 (WD repeat domain 73)
- DARS2 (aspartyl-tRNA synthetase 2, mitochondrial)
- DAPK2 (death associated protein kinase 2)
- CASZ1 (castor zinc finger 1)
- USB1 (U6 snRNA biogenesis phosphodiesterase 1)
- SUOX (sulfite oxidase)
- FMO2 (flavin containing dimethylaniline monoxygenase 2)
- RBM12B (RNA binding motif protein 12B)
- SLC35A2 (solute carrier family 35 member A2)
- CDKAL1 (CDKAL1 threonylcarbamoyladenosine tRNA methylthiotransferase)
- ANAPC13 (anaphase promoting complex subunit 13)
- DTX3L (deltex E3 ubiquitin ligase 3L)
- PDLIM7 (PDZ and LIM domain 7)
- PUDP (pseudouridine 5'-phosphatase)
- TFEC (transcription factor EC)
- ZBTB8B (zinc finger and BTB domain containing 8B)
- GPAT3 (glycerol-3-phosphate acyltransferase 3)
- PLGLB2 (plasminogen like B2)
- PARVB (parvin beta)
- AURKA (aurora kinase A)
- PLGLB1 (plasminogen like B1)
- RSKR (ribosomal protein S6 kinase related)
- EMB (embigin)
- L3MBTL4 (L3MBTL histone methyl-lysine binding protein 4)
- PLCB2 (phospholipase C beta 2)
- HNRNPUL1 (heterogeneous nuclear ribonucleoprotein U like 1)

Set: hsa-let-7b
microRNA let-7b. microRNAs (miRNAs) are short (20-24 nt) non-coding RNAs that are involved in post-transcriptional regulation of gene expression in multicellular organisms by affecting both the stability and translation of mRNAs. miRNAs are transcribed by RNA polymerase II as part of capped and polyadenylated primary transcripts (pri-miRNAs) that can be either protein-coding or non-coding. The primary transcript is cleaved by the Drosha ribonuclease III enzyme to produce an approximately 70-nt stem-loop precursor miRNA (pre-miRNA), which is further cleaved by the cytoplasmic Dicer ribonuclease to generate the mature miRNA and antisense miRNA star (miRNA*) products. The mature miRNA is incorporated into a RNA-induced silencing complex (RISC), which recognizes target mRNAs through imperfect base pairing with the miRNA and most commonly results in translational inhibition or destabilization of the target mRNA. The RefSeq represents the predicted microRNA stem-loop. [provided by RefSeq, Sep 2009] (NCBI Entrez Gene Database, 406884)
Link: http://www.targetscan.org/cgi-bin/targetscan/vert_70/targetscan.cgi?mirg=hsa-let-7b
